DEXKETOPROFEN
Homo sapiens, DGIdb

Targets (4):
- MAPT (microtubule associated protein tau): DTC
- POLK (DNA polymerase kappa): DTC
- PTGS1 (prostaglandin-endoperoxide synthase 1): inhibitor; ChEMBL
- PTGS2 (prostaglandin-endoperoxide synthase 2): inhibitor; ChEMBL
